GO term: SMAD protein complex
Species: Sus scrofa
Database: Gene Ontology annotations
Description: A protein complex that consists of only SMAD proteins; may be homomeric or heteromeric. Heteromeric complexes act as transcription factors while homomeric complexes exist but are transcriptionally inactive. Hetero- versus homotrimerization is largely enthalpy driven.
Identifier: GO:0071141
Synonyms: SMAD complex
Parent terms: is a protein-containing complex
Child terms with annotated genes: homomeric SMAD protein complex (1); heteromeric SMAD protein complex (7)
Aspect: cellular component
Evidence codes: IEA electronic annotation; ISS sequence or structural similarity

Genes annotated directly (4):
- SMAD2 (SMAD family member 2): part of, IEA
- SMAD4 (SMAD family member 4): part of, IEA
- SMAD3 (SMAD family member 3): part of, ISS
- HMGA2 (high mobility group AT-hook 2): part of, IEA

Further genes annotated to more specific terms (4):
SMAD5 SMAD6 SMAD7 SMAD9
